microcephaly
Homo sapiens, Harmonizome dataset DISEASES Curated Gene-Disease Association Evidence Scores

OMIM mapping confirmed by DO. [SN]. (Human Disease Ontology, DOID_10907)

Set type: disease
Association: gene-disease associations by integrating evidence from manual literature curation
Measurement: association by literature curation

Genes (14):
- CDK5RAP2 (CDK5 regulatory subunit associated protein 2)
- WDR62 (WD repeat domain 62)
- TCF4 (transcription factor 4)
- CPAP (centrosome assembly and centriole elongation protein)
- STIL (STIL centriolar assembly protein)
- KNL1 (kinetochore scaffold 1)
- PHC1 (polyhomeotic homolog 1)
- CEP152 (centrosomal protein 152)
- PNKP (polynucleotide kinase 3'-phosphatase)
- CEP135 (centrosomal protein 135)
- ZNF335 (zinc finger protein 335)
- QARS
- ASPM (assembly factor for spindle microtubules)
- MCPH1 (microcephalin 1)
